Gene set: dhcr7
Organism: Homo sapiens
Source: Harmonizome dataset GeneRIF Biological Term Annotations
Set type: biological term
Association: gene-biological term associations from literature-supported statements describing functions of genes
Measurement: association by literature curation
7-dehydrocholesterol reductase. This gene encodes an enzyme that removes the C(7-8) double bond in the B ring of sterols and catalyzes the conversion of 7-dehydrocholesterol to cholesterol. This gene is ubiquitously expressed and its transmembrane protein localizes to the endoplasmic reticulum membrane and nuclear outer membrane. Mutations in this gene cause Smith-Lemli-Opitz syndrome (SLOS); a syndrome that is metabolically characterized by reduced serum cholesterol levels and elevated serum 7-dehydrocholesterol levels and phenotypically characterized by mental retardation, facial dysmorphism, syndactyly of second and third toes, and holoprosencephaly in severe cases to minimal physical abnormalities and near-normal intelligence in mild cases. Alternative splicing results in multiple transcript variants that encode the same protein.[provided by RefSeq, Aug 2009] (NCBI Entrez Gene Database, 1717)

Genes (5):
ANKRD55, CYP24A1, CYP2R1, DHCR7, GC
